CLIC1
Homo sapiens, miEAA, NPInter mature

microRNAs (4):
hsa-miR-221-3p hsa-miR-106b-3p hsa-miR-25-3p hsa-miR-183-3p
